Organism: Homo sapiens
Source: Gene Ontology annotations
Aspect: biological process
Evidence codes: IBA biological aspect of ancestor; IDA direct assay; TAS traceable author statement

Genes annotated directly (7):
- AS3MT (arsenite methyltransferase): involved in, IDA PMID:25997655; TAS
- ASMT (acetylserotonin O-methyltransferase): involved in, IBA
- COMT (catechol-O-methyltransferase): involved in, IDA PMID:11559542; TAS
- COQ5 (coenzyme Q5, methyltransferase): involved in, IDA PMID:25152161
- HEMK2 (HemK methyltransferase 2, ETF1 glutamine and histone H4 lysine): involved in, IDA PMID:25997655
- HNMT (histamine N-methyltransferase): involved in, IDA PMID:26206890
- INMT (indolethylamine N-methyltransferase): involved in, IDA PMID:10552930

Genes annotated directly: involved in, TAS (4):
- MTR (5-methyltetrahydrofolate-homocysteine methyltransferase)
- NNMT (nicotinamide N-methyltransferase)
- CYP1A2 (cytochrome P450 family 1 subfamily A member 2)
- TPMT (thiopurine S-methyltransferase)

Further genes annotated to more specific terms (107):
NSUN2, NTMT1, RBM15, TRMT9B, HENMT1, TRMT61B, TGS1, SNRPE, BUD23, VCPKMT, LSM10, GTPBP3, NSUN5, METTL18, SNRPD3, MRM1, METTL5, MRM2, MRM3, METTL14, ATPSCKMT, TRMT112, TFB1M, TRMT10B, NOP58,
METTL2B, SPOUT1, ETF1, SNRPD2, TYW2, TRMT6, METTL8, TRMT44, TARBP1, THUMPD2, LCMT1, NOP2, SNU13, METTL6, LARP7, CSKMT, RAMAC, TRMT13, PRDM12, MEPCE, RAB6A, NDUFAF7, BCDIN3D, SLC25A26, SETD2,
NOP56, SNRPG, SETD7, TRMT10A, ASPSCR1, METTL15P1, GSPT1, RBM15B, METTL1, FBL, DIMT1, EHMT2, SNRPD1, TRMO, TRMT1L, DALRD3, FDXACB1, ALKBH8, RNMT, RAMACL, TRDMT1, NSUN4, WDR4, TRMT5, FTSJ3,
NSUN3, ANTKMT, LSM11, HSD17B10, NSUN6, ZCCHC4, WDR6, KMT5A, METTL3, METTL15, EMG1, SMYD2, TRMT10C, LCMT2, THADA, TFB2M, SARS1, SETD6, FTSJ1, EHMT1, METTL2A, TRMT61A, THUMPD3, TYW3, SNRPB,
TRMT11, SNRPF, EEF2KMT, TRMT1, PRMT5, FBLL1, VCP

GO term: methylation
The process in which a methyl group is covalently attached to a molecule.
Identifier: GO:0032259
Parent terms: is a metabolic process
Child terms with annotated genes: macromolecule methylation (107)
